FMN reductase (NADH) activity
Homo sapiens, Gene Ontology annotations

Catalysis of the reaction: FMNH2 + NAD+ = FMN + NADH + 2 H+.

Identifier: GO:0052874
Synonyms: NADH dehydrogenase (FMN) activity
Parent terms: is a FMN reductase [NAD(P)H] activity
Aspect: molecular function
Evidence codes: EXP inferred from experiment; IEA electronic annotation

Genes annotated directly (1):
- BLVRB (biliverdin reductase B): enables, EXP PMID:18241201; IEA
